Structure: bed nucleus of stria terminalis
Species: Mus musculus
Database: Alliance of Genome Resources curated wild-type expression
Identifier: EMAPA:35169
Parent terms: is a septal nucleus
Child terms with annotated genes: bed nucleus of stria terminalis anterior part (8); bed nucleus of stria terminalis posterior part (16)
Aspect: anatomical structure

Genes expressed here (45):
- Gzmk (granzyme K): (TS28, RNA in situ) PMID:10407175
- Npy (neuropeptide Y): (TS28, immunohistochemistry) PMID:19177517
- Cyp17a1 (cytochrome P450, family 17, subfamily a, polypeptide 1): (TS28, immunohistochemistry) PMID:7588260; (TS27, immunohistochemistry) PMID:7588260
- Prkar2a (protein kinase, cAMP dependent regulatory, type II alpha): (TS28, RNA in situ) PMID:2619996
- Nos1 (nitric oxide synthase 1, neuronal): (TS28, immunohistochemistry) PMID:18331873
- Met (met proto-oncogene, receptor tyrosine kinase): (TS27, immunohistochemistry) PMID:25199687
- Avp (arginine vasopressin): (TS27, immunohistochemistry) PMID:33990685; (TS28, immunohistochemistry) PMID:33990685
- Ahi1 (Abelson helper integration site 1): (TS28, immunohistochemistry) PMID:18785627
- Crhr2 (corticotropin releasing hormone receptor 2): (TS28, RNA in situ) PMID:15514029
- Crh (corticotropin releasing hormone): (TS28, RNA in situ) PMID:37599997; (TS28, knock-in reporter) PMID:37599997
- Inka2 (inka box actin regulator 2): (TS28, RNA in situ) PMID:26292052
- Manf (mesencephalic astrocyte-derived neurotrophic factor): (TS28, RNA in situ) PMID:18718866
- Slc29a4 (solute carrier family 29 (nucleoside transporters), member 4): (TS28, RNA in situ) PMID:17408864
- Pcdh17 (protocadherin 17): (TS27, immunohistochemistry) PMID:25199687
- Gad1 (glutamate decarboxylase 1): (TS28, knock-in reporter) PMID:20529129
- Epha5 (Eph receptor A5): (TS27, knock-in reporter) PMID:19326470; (TS28, knock-in reporter) PMID:19326470
- Gpr151 (G protein-coupled receptor 151): (TS28, RNA in situ) PMID:15111018
- Prkar1a (protein kinase, cAMP dependent regulatory, type I, alpha): (TS28, RNA in situ) PMID:2619996
- Oxt (oxytocin): (TS27, immunohistochemistry) PMID:33990685; (TS28, immunohistochemistry) PMID:33990685
- Prkacb (protein kinase, cAMP dependent, catalytic, beta): (TS28, RNA in situ) PMID:2619996
- Ebf2 (early B cell factor 2): (TS27, RNA in situ) PMID:22421355
- Adam11 (a disintegrin and metallopeptidase domain 11): (TS28, RNA in situ) PMID:12088751
- Elmo1 (engulfment and cell motility 1): (TS28, RNA in situ) PMID:31521773
- Slc6a1 (solute carrier family 6 (neurotransmitter transporter, GABA), member 1): (TS28, immunohistochemistry) PMID:21382352
- Prmt8 (protein arginine N-methyltransferase 8): (TS28, RNA in situ) PMID:17512914
- Lsamp (limbic system-associated membrane protein): (TS28, RNA in situ) PMID:24633737
- Prkaca (protein kinase, cAMP dependent, catalytic, alpha): (TS28, RNA in situ) PMID:2619996
- Wfs1 (wolframin ER transmembrane glycoprotein): (TS28, RNA in situ) PMID:24694561; (TS27, RNA in situ) PMID:24694561
- Npy2r (neuropeptide Y receptor Y2): (TS28, RNA in situ) PMID:9722158
- Dmrtb1 (DMRT-like family B with proline-rich C-terminal, 1): (TS28, RNA in situ) PMID:41630050
- C1ql3 (C1q-like 3): (TS28, RNA in situ) PMID:20525073
- Sv2a (synaptic vesicle glycoprotein 2a): (TS28, immunohistochemistry) PMID:23937191; (TS27, immunohistochemistry) PMID:23937191
- Prkar2b (protein kinase, cAMP dependent regulatory, type II beta): (TS28, RNA in situ) PMID:2619996
- Peg3 (paternally expressed 3): (TS28, knock-in reporter) PMID:10195900
- C1ql1 (complement component 1, q subcomponent-like 1): (TS28, RNA in situ) PMID:20525073
- Sst (somatostatin): (TS28, immunohistochemistry) PMID:19177517; (TS27, immunohistochemistry) PMID:25641263; 1 more
- Prkar1b (protein kinase, cAMP dependent regulatory, type I beta): (TS28, RNA in situ) PMID:2619996
- Six3 (sine oculis-related homeobox 3): (TS27, RNA in situ) PMID:15973738; (TS28, RNA in situ) PMID:15973738
- Calb2 (calbindin 2): (TS28, immunohistochemistry) PMID:18331873
- Tmeff1 (transmembrane protein with EGF-like and two follistatin-like domains 1): (TS28, RNA in situ) PMID:11025219
- Scgn (secretagogin, EF-hand calcium binding protein): (TS27, immunohistochemistry) PMID:20529129
- Prnp (prion protein): (TS28, immunohistochemistry) PMID:20394048; (TS27, immunohistochemistry) PMID:20394048
- Nefh (neurofilament, heavy polypeptide): (TS28, immunohistochemistry) PMID:20394048
- Chrna2 (cholinergic receptor nicotinic alpha 2 subunit): (TS27, RNA in situ) PMID:25641263
- Reln (reelin): (TS27, RNA in situ) PMID:9182958; (TS28, RNA in situ) PMID:9182958

Further genes annotated to more specific terms (22):
Nrip1, Slc17a7, Cyp19a1, Gad2, Pappa, Tcf4, Ptchd1, Sox5, Ube3a, Esr2, Camk2a, Rxfp3, Pgr15l, Trerf1, Rfx3, Lamp5, Crim1, Esr1, Slc17a6, Tac1, Ar, Cd24a
